ependymal cell
Danio rerio, FishEnrichr library Phenotype GeneRIF Predicted zscore

Set type: genes predicted for the term from their co-expression with genes already linked to it

Genes (46):
ajuba, akap12b, amotl2a, arf1, boc, ccnd1, ddx39ab, dld, dvl2, ehd1b, elavl1a, ephb4b, esco2, etv4, fbl, fgfr1a, fzd7a, fzd7b, gpc4, gspt1l, id1, itga5, jdp2b, krt8, lfng,
mych, ncaph, pard6gb, plod1a, pou5f3, rab11a, rac1a, rbmx, ryk, sae1, smo, snu13b, sox11a, sox3, stm, tdgf1, vangl2, wls, yap1, ybx1, znf503
